GO term: regulation of heart contraction
Species: Xenopus tropicalis
Database: Gene Ontology annotations
Description: Any process that modulates the frequency, rate or extent of heart contraction. Heart contraction is the process in which the heart decreases in volume in a characteristic way to propel blood through the body.
Identifier: GO:0008016
Synonyms: regulation of cardiac contraction
Parent terms: is a regulation of blood circulation
Regulates: regulates heart contraction
Child terms with annotated genes: regulation of heart rate (9); negative regulation of heart contraction (1); positive regulation of heart contraction (2); regulation of cardiac muscle contraction (8); cardiac conduction (9); regulation of cardiac conduction (2)
Aspect: biological process
Evidence codes: IEA electronic annotation

Genes annotated directly (3):
- cacna1c (calcium channel, voltage-dependent, L type, alpha 1C subunit): acts upstream of or within, IEA
- cacna1s (calcium channel, voltage-dependent, L type, alpha 1S subunit): acts upstream of or within, IEA
- chrm2 (cholinergic receptor, muscarinic 2): acts upstream of or within, IEA

Further genes annotated to more specific terms (22):
adm adra1a adra1b adrb1 atp2a2 casq2 fkbp1a fkbp1b gja5 kcne1 kcnh2 kcnh6 LOC100496654 pln rnf207 scn1b scn2b scn3b scn4b scn5a tmem65 tnni3k
